GO term: phosphatidylinositol-3-phosphate biosynthetic process
Species: Nakaseomyces glabratus CBS 138
Database: Gene Ontology annotations
Description: The chemical reactions and pathways resulting in the formation of phosphatidylinositol-3-phosphate, a phosphatidylinositol monophosphate carrying the phosphate group at the 3-position.
Identifier: GO:0036092
Synonyms: phosphatidylinositol-3-phosphate anabolism; phosphatidylinositol-3-phosphate biosynthesis; phosphatidylinositol-3-phosphate formation; phosphatidylinositol-3-phosphate synthesis; PI(3)P biosynthesis; PtdIns3P biosynthesis
Parent terms: is a phosphatidylinositol phosphate biosynthetic process
Aspect: biological process
Evidence codes: IEA electronic annotation

Genes annotated directly (1):
- VPS34 (phosphatidylinositol 3-kinase VPS34): acts upstream of or within, IEA
